Organism: Mus musculus
Source: MSigDB 2026.2.Mm, GO biological process

Members (19):
Ace2 Bpifa5 Gbp2 Gbp7 Nectin2 Gbp6 Gbp2b Tmprss2 Zdhhc9 Icam1 Gbp3 Lrrc15 Scarb1 Hsp90ab1 Gbp9 Gas6 Ltf Bpifa1 Zdhhc20

Set: GOBP_ADHESION_OF_SYMBIONT_TO_HOST
adhesion of symbiont to host
Exact source: GO:0044406
